Organism: Homo sapiens
Source: Enrichr library Rare Diseases AutoRIF ARCHS4 Predictions
Set type: genes associated with a disease
Resource: https://amp.pharm.mssm.edu/geneshot/

Genes (200):
ABCE1, ACACA, ACLY, AHCY, ANAPC1, ARHGAP11A, ASPM, ATAD2, BAZ1B, BUB1, BUB1B, CAPRIN1, CBS, CBX2, CCNA2, CCT3, CCT6A, CDC25A, CDC6, CDCA5, CHD4, CIP2A, CKAP5, CNOT1, CSE1L,
CSNK2A1, DDX21, DDX42, DEK, DEPDC1, DHFR, DHX15, DHX9, DTL, ECT2, EIF3A, EIF3B, EIF4B, EIF4G1, ENAH, EPRS1, ESPL1, ETF1, FANCI, FOXM1, FRAS1, FUBP3, G3BP1, G3BP2, GCN1,
GLDC, GMPS, GTF3C4, HAUS6, HCFC1, HDGF, HEATR1, HNRNPA0, HNRNPA1, HNRNPA2B1, HNRNPA3, HNRNPD, HNRNPL, HNRNPU, HS2ST1, HSD17B4, HSP90AB1, HSPA9, HSPD1, HUWE1, IARS1, IGF2BP1, IGF2BP3, ILF3, INCENP,
IPO5, IPO7, JPT2, KDM1A, KHDRBS1, KHSRP, KIF11, KIF15, KIF20A, KIF20B, KIF4A, KIFC1, KPNB1, LARP1, LARP4, LARS1, LIN28B, LMNB1, LMNB2, LRP6, LRPPRC, MAPK6, MCM2, MCM3, MCM4,
MCM7, MDC1, MDN1, MSH2, MYBL2, MYH10, NAA50, NASP, NCAPD2, NCAPD3, NCAPG, NCAPG2, NCAPH, NDC1, NEMP1, NOLC1, NONO, NPM1, NSD2, NT5DC2, NUCKS1, NUP153, NUP205, PAICS, PANK3,
PARP1, PDIA6, PFAS, PHC1, PLEKHA8, PLK4, POLA1, POLE, PPAT, PPM1G, PPP1CC, PRKDC, PRPF40A, PRPF8, PSAT1, PTBP1, PTPN11, QSER1, RAD21, RAD23B, RANBP2, RBM12, RCC1, RCC2, RFC3,
RFWD3, RRM1, RRP1B, SEPHS1, SERBP1, SF3B3, SFPQ, SHMT2, SINHCAF, SLC16A1, SLC25A13, SMARCC1, SMARCD1, SMC1A, SMC3, SMC4, SNRNP200, SPAG5, SRPK1, SRSF1, SSRP1, SUPT16H, SYNCRIP, TARS1, TICRR,
TMPO, TOMM20, TOP2A, TOPBP1, TPR, TPX2, TRIM24, TRIM28, TRIM71, TRRAP, TSR1, TTF2, TUBB, U2SURP, UBA2, USP7, UTP20, WDHD1, WWC2, XPO1, XPO5, XPOT, XRCC5, YBX1, YES1

Set: Desmoplastic infantile ganglioglioma
